Organism: Rattus norvegicus
Source: miEAA, miRWalk GO mature

microRNAs (1):
rno-let-7d-5p

microRNA set: GO0008199 ferric iron binding
